Disease: glycogen storage disease IXD
Species: Rattus norvegicus
Database: Rat Genome Database disease ontology annotations
Description: A glycogen storage disease IX that is characterized by X-linked inheritance of variable exercise-induced muscle weakness or stiffness that has material basis in mutation in the PHKA1 gene on chromosome Xq13.
Identifier: DOID:0111040
Synonyms: glycogenosis due to muscle phosphorylase kinase deficiency; glycogenosis type 9D; glycogenosis type 9E; glycogenosis type IXd; glycogenosis type IXe; glycogen storage disease due to muscle phosphorylase kinase deficiency
Parent terms: is a glycogen storage disease IX; is a X-linked recessive disease
Evidence codes: ISO sequence orthology; ISS sequence or structural similarity

Genes annotated directly (2):
- Phka1 (phosphorylase kinase regulatory subunit alpha 1): ISO from CTD; ISO from OMIM; ISO from ClinVar PMID:15637709; 1 more
- Phka2 (phosphorylase kinase regulatory subunit alpha 2): ISO from ClinVar PMID:10330341
